MYCL (MYCL proto-oncogene, bHLH transcription factor)
Homo sapiens, ChEA3 tissue library, urinary

Content: genes co-expressed with the factor in samples of this tissue

Co-expressed genes (300):
PIK3C2B, TRAK1, DHRS2, ERBB3, BICDL2, ZNF436, GRHL3, ATP8B1, CDH1, DTX4, CYP4B1, PTK6, ESRP2, SGPL1, ARFGEF3, POF1B, EVPL, NHSL3, ACOX1, PLA2G2F, ACOX3, TMEM184A, SLC9A2, PLEKHG6, VSIG2,
NIPAL1, CYP4F12, ZNF217, FER1L4, CBLC, ESRP1, RAB15, EPN3, RAB11FIP4, ARHGAP27, TBX3, ACER2, PPARG, CYP4F23P, ACSL5, RBBP8NL, FOXA1, ZDHHC20, DENND2D, KRT20, TMEM97, DGAT2, SNCG, VSIG10, IDH1,
GRHL2, TMC6, BMP3, ZNF552, MYH14, CAB39L, NECTIN4, UPK1B, SRC, INPP4A, UPK2, LYPD6B, ZNF440, RNF128, IKZF2, ATP9A, ZNF737, ADAM10, FOXQ1, CGN, IQANK1, EMP2, POGK, RALGAPA2, ACSM6,
SERINC5, SEMA5A, RHBDL2, TOP2B, ADIRF, LRRC1, OSBPL2, ARHGAP32, SSH3, VIPR1, EHF, TC2N, ZNF823, UPK1A, ANKS1A, SPINK1, SH3TC2, SLC2A10, GPD1L, FAM174B, SPTSSB, SOWAHB, TNFAIP2, B4GALT4, DDI2,
BCAS1, FXYD3, TANC2, FCRLB, SRMS, CYP4F22, HID1, ICA1, HMGCS2, RHOU, INAVA, PADI3, ZNF600, GPR15LG, ANKRD65, TACSTD2, CDC42BPG, RP11-507K12.1, C1orf116, ELF3, FMO9P, ATOSA, TET3, LIMD1, SNX31,
SLC38A4, B3GNT3, GCNT4, HPGD, ZBTB7C, KLF5, ZNF486, CXADR, ACSBG1, DUX4L50, SIDT1, CCSER1, DENND4C, STS, GATA3, CNKSR1, HSPE1P11, VGLL1, LYPD6, FAHD2P1, IPO5P1, PLCD1, QSOX1, GBP2, RAB11FIP1,
TMEM87B, APOL4, RABGAP1L, S100P, LRATD1, ACOXL, ARHGAP23, BLCAP, SMIM22, SLC39A11, CYP4F8, RAPGEFL1, SLC23A2, SPINT1, ATP2C2, OVOL1, PWWP2B, CROT, CEBPA, ZNF321P, GMIP, MROH1, KHNYN, APOL1, ZNF799,
TMEM154, SDK1, CD46, PTCH2, FSTL4, MOB1AP1, CACNA1I, TNFRSF21, AC094019.4, CORO2A, CYP4Z2P, NPAS2, ZNF682, EDARADD, AC006539.3, ST3GAL4, USP31, GJB7, PEX13, MROH3P, ADNP, BRAF, BNIP3P10, PTPRR, CTD-2542C24.14,
SLC9A1, IL20RA, LRP11, COP1, ZNF91, CAPN5, AHR, MGAT1, SAMD12, RALBP1, FBXO41, TBC1D30, SNX33, TBC1D3B, PABPC1, MRGPRX2, CASQ1, NT5C2, PSCA, GSDMB, PPFIBP2, AC093162.5, ZNF66, RALGAPB, DUSP16,
ADAD1P2, MAPK13, RAB25, RP11-22C11.1, ITPRIPL2, RP11-255H23.2, IL9R, ARL14, PIGZ, BOD1P1, KRT19, CTB-167G5.6, ASCC2, NCOA3, IGHVII-78-1, GPD2, EVPLL, ZNF525, LARGE1, WSCD2, PSMD10P1, TMEM63A, TEKT5, CDC42EP3P1, DIPK2A,
ZNF528, ZNF93, TUFT1, CLDN23, TOX3, ALOX5, ST3GAL5, MYLIP, CARD11, TNK2, ZNF354B, ZNF626, ZNF443, PSD4, RP11-925D8.1, F11R, SPIDR, CHAD, RPL37P1, SDR42E1, TMC7, ACP6, SACK1H, AGO4, TPM3P9,
UPK3B, PTPRU, TRIT1, HRH3, ANKMY1, TMEM45B, PNCK, IGHV3-79, SHISA5, AC091492.2, REL, ETV3, ZNF561, LDAF1, ZNF586, TRERF1, BNIP3P8, BROX, CYB5R2, PLEKHA7, NADSYN1, GOLGA3, PTPRM, BHLHE41, SPICE1
